# HES5

Organism: Homo sapiens
Source: Harmonizome dataset Pathway Commons Protein-Protein Interactions
Set type: interacting protein
Association: protein-protein associations from low-throughput or high-throughput protein-protein interaction data
Measurement: association by data aggregation

hes family bHLH transcription factor 5. This gene encodes a member of a family of basic helix-loop-helix transcriptional repressors. The protein product of this gene, which is activated downstream of the Notch pathway, regulates cell differentiation in multiple tissues. Disruptions in the normal expression of this gene have been associated with developmental diseases and cancer. [provided by RefSeq, Dec 2008] (NCBI Entrez Gene Database, 388585)

Genes (5):
ATOH1, JAK2, STAT3, TCF3, UBC

Link: http://www.ncbi.nlm.nih.gov/gene/388585
